GO term: low-affinity IgE receptor activity
Species: Homo sapiens
Database: Gene Ontology annotations
Description: Combining with low affinity with an immunoglobulin of the IgE isotype via the Fc region, and transmitting the signal from one side of the membrane to the other to initiate a change in cell activity.
Identifier: GO:0019769
Synonyms: low affinity IgE receptor activity
Parent terms: is a IgE receptor activity
Aspect: molecular function
Evidence codes: IDA direct assay

Genes annotated directly (1):
- FCER2 (Fc epsilon receptor II): enables, IDA PMID:7544003
